Gene list: DG(20:0/0:0/18:3n6)
Species: Homo sapiens
Database: Harmonizome dataset HMDB Metabolites of Enzymes
Link: http://www.hmdb.ca/metabolites/HMDB56074
Set type: metabolite
Association: protein-metabolite associations by manual literature curation
Measurement: association by literature curation

Genes (108):
AGK, AKAP13, ARAF, ARHGAP29, ARHGAP45, ARHGEF2, ARHGEF28, AWAT1, AWAT2, BRAF, CDC42BPA, CDC42BPB, CDC42BPG, CDIPT, CDS1, CDS2, CEL, CHPT1, CIT, DAGLA, DAGLB, DEF8, DGAT1, DGAT2, DGAT2L6,
DGKA, DGKB, DGKD, DGKE, DGKG, DGKH, DGKI, DGKK, DGKQ, GAL3ST1, GMIP, KSR1, KSR2, LIPC, LIPE, LIPF, LIPG, LPL, MOGAT1, MOGAT2, MOGAT3, MYO9B, PCYT1A, PGS1, PITPNM1,
PLCB1, PLCB2, PLCB3, PLCB4, PLCD1, PLCD3, PLCD4, PLCE1, PLCG1, PLCG2, PLCH1, PLCH2, PLCZ1, PLEKHM1, PLEKHM3, PLPP1, PLPP2, PLPP3, PNLIP, PNLIPRP1, PNLIPRP2, PNLIPRP3, PNPLA2, PNPLA3, PNPLA4,
PRKCA, PRKCB, PRKCD, PRKCE, PRKCG, PRKCH, PRKCI, PRKCQ, PRKCZ, PRKD1, PRKD2, PRKD3, RAF1, RAPGEF2, RASGRP1, RASGRP2, RASGRP4, RASSF1, ROCK1, ROCK2, SGMS1, SGMS2, SLC27A1, STAC3, TNS2,
TRPC3, TRPC6, TRPC7, UNC13A, UNC13B, UNC13C, VAV2, VAV3
